# collagen-activated signaling pathway

Organism: Homo sapiens
Source: Gene Ontology annotations
Aspect: biological process
Evidence codes: IEA electronic annotation; IMP mutant phenotype; TAS traceable author statement

The series of molecular signals initiated by collagen binding to a cell surface receptor, and ending with the regulation of a downstream cellular process, e.g. transcription.

Genes annotated directly (5):
- GP6 (glycoprotein VI platelet): involved in, TAS (occurs in platelet; causally upstream of positive regulation of platelet aggregation) PMID:31145836
- OSCAR (osteoclast associated Ig-like receptor): involved in, IEA
- ITGA11 (integrin subunit alpha 11): involved in, IMP (has input collagen type I trimer; occurs in myoblast; has input collagen type IV trimer; occurs in myoblast) PMID:11518510
- ITGA2 (integrin subunit alpha 2): involved in, IMP (has input collagen type I trimer; occurs in myoblast; has input collagen type IV trimer; occurs in myoblast) PMID:11518510
- JAK2 (Janus kinase 2): involved in, IMP (occurs in platelet; causally upstream of positive regulation of platelet aggregation) PMID:31145836

Further genes annotated to more specific terms (5):
COL4A2, COL4A6, DDR1, DDR2, UBASH3B

Identifier: GO:0038065
Synonyms: collagen-activated signalling pathway
Parent terms: is a cell surface receptor signaling pathway
Child terms with annotated genes: collagen-activated tyrosine kinase receptor signaling pathway (6)
